Organism: Bos taurus
Source: Gene Ontology annotations
Aspect: biological process
Evidence codes: IEA electronic annotation; ISS sequence or structural similarity

Genes annotated directly (3):
- DDX21 (DExD-box helicase 21): involved in, IEA
- DHX36 (DEAH-box helicase 36): involved in, IEA
- TICAM1 (TIR domain containing adaptor molecule 1): involved in, IEA; ISS

GO term: positive regulation of myeloid dendritic cell cytokine production
Any process that activates or increases the frequency, rate, or extent of myeloid dendritic cell cytokine production.
Identifier: GO:0002735
Synonyms: up regulation of myeloid dendritic cell cytokine production; up-regulation of myeloid dendritic cell cytokine production; upregulation of myeloid dendritic cell cytokine production
Parent terms: is a positive regulation of dendritic cell cytokine production; is a regulation of myeloid dendritic cell cytokine production; is a positive regulation of myeloid leukocyte mediated immunity; is a positive regulation of myeloid leukocyte cytokine production involved in immune response
Regulates: positively regulates myeloid dendritic cell cytokine production
